# MONOMAC6

Organism: Homo sapiens
Source: Harmonizome dataset CCLE Cell Line Gene CNV Profiles
Set type: cell line
Association: gene-cell line associations by copy number variation of gene across cell lines
Measurement: copy number variation by microarray

Human acute monocytic leukemia cell line; established from the peripheral blood of a 64-year-old man with relapsed acute monocytic leukemia (AML FAB M5) in 1985 following myeloid metaplasia. Sister cell line of MONO-MAC-1. (BRENDA Tissue and Enzyme Source Ontology, BTO_0002333)

High copy number (266):
RASA3, FLT3, SLC25A17, URAD, POMP, PAN3, PAN3-AS1, FLT1, ANKRD44, GSX1, RNU6-71P, SHISA2, GPR12, RNF6, CDK8, WASF3, GTF3A, MTIF3, RASL11A, SNORA27, RPL21, SNORD102, POLR1D, LNX2, CARHSP1,
PDX1, CDX2, ATP5F1EP2, USP12, ACTR3BP5, LINC00999, SEPTIN7P9, HSD17B7P2, ATP8A2, ZNF37A, ZNF33A, LOC100129055, SLIT1, ARHGAP19-SLIT1, APBA1, ZNF25, ZNF33BP1, ZNF248, MTRNR2L7, TEC, ATP8B1, CLCN5, SP140L, MTMR6, NUP58,
MTUS2-AS1, SLC7A1, SFTPA1, UBL3, LINC00426, MTUS2, LINC00544, LINC00297, KATNAL1, ANKRD30A, HMGB1, USPL1, GPR39, ALOX5AP, NCOA7, OXR1, IMPA2, MIR3665, ACOD1, BTF3P11, SCEL, FAM30A, SLITRK1, LINC00446, LINC00331,
SLAIN1, RNU6-69P, EDNRB, CLN5, FBXL3, KCTD12, MYCBP2-AS1, POU4F1, MYCBP2, NDFIP2-AS1, RBM26-AS1, OBI1, SLITRK6, UCHL3, CTAGE11P, LINC00381, LINC00347, RBM26, LINC00333, LMO7DN, RAP2A, NDFIP2, LINC00351, LMO7, SPRY2,
MMUT, TBC1D4, MBNL2, OBI1-AS1, GAS6-DT, RNF113B, BORA, DIS3, GAS6, MIR3170, COMMD6, PCCA-AS1, LINC00359, TMTC4, LINC00433, SWINGN, RUNX1-IT1, IPO5, CHAMP1, LINC00552, GRK1, TMEM255B, GAS6-AS1, ATP4B, TFDP1,
OXGR1, DSCAM-IT1, LINC00323, DSCAM-AS1, GGACT, MIR4760, KLF12, MIR2681, ZIC5, ZIC2, LINC00353, SLITRK5, MIR4705, SLC15A1, PIBF1, STK24, MIR4500, MIR3197, PLAC4, MX2, FAM3B, MX1, MIR802, BACE2, MIR4500HG,
GPR183, GPR18, CDC16, SPACA7, PCCA, UPF3A, SOX1, CENPQ, RIPK4, DZIP1, NALCN-AS1, ERCC5, METTL21EP, BIVM-ERCC5, LINC00111, LINC00479, LINC00112, CLDN10-AS1, CLDN10, FGF14-AS2, FGF14-IT1, GRTP1, LAMP1, CUL4A, ITGBL1,
DCUN1D2, SLC9D1, HS6ST3, ARGLU1-DT, LINC00443, ARGLU1, EFNB2, DNMT3L, TPP2, ICOSLG, METTL21C, WDR4, MIR4306, DOCK9, TUBGCP3, PRSS45P, FKSG29, MGAT5, UBAC2-AS1, MIR623, UBAC2, CBS, TFF3, ZBTB21, ZNF295-AS1,
U2AF1, PCP4, UGGT2, ABHD13, ABCG1, MCF2L-AS1, SLC10A2, CFAP410, AIRE, PFKL, FARP1, DNAJC3, TEX29, LINC00460, LINC00343, TEX30, BIVM, POGLUT2, LRTM3, DAOA-AS1, DAOA, MIR548AS, SACS, DYRK1A, GPR180,
PKNOX1, ANKRD10, PRECSIT, CBR1, SETD4, SGCG, ARHGEF7, TFF2, NDUFV3, UMODL1-AS1, PDE9A, DSCAM, PCID2, IGSF5, PROZ, LIG4, CRYAA, LINC00319, F10, F7, VPS26C, ATP11AUN, DSCR9, LINC00559, MFAP2,
CLYBL, PIGP, RIPPLY3, ING1, LINC00327, C2CD2, KLF5, DCT, TGDS, SOX21, ADPRHL1, GPC6-AS2, RNU6-53P, RSPH1, TFF1, TMPRSS3

Low copy number (546):
LSM8, MIR3913-1, CCT2, MIR3913-2, LRRC10, YEATS4, MIR1279, LYZ, RB1, FBXO31, PTPRB, USP30-AS1, ALKBH2, FOXN4, SLC35E3, SNORA70G, RAP1B, LOC100507250, CPSF6, BEST3, CNOT2, KCNMB4, ZNF664, ZFC3H1, THAP2,
FAABTP, MRS2P2, TBC1D15, RAB21, CPM, LINC00462, UNG, USP30, NUP107, MDM2, SAXO6, IL22, IL26, IFNG, FNBP1, TSPAN8, TRIM16, NOPCHAP1, APPL2, C12orf75, ATXN7L3B, METAP2, HAL, ELK3, MIR3685,
MIR331, B4GALNT3, AMDHD1, SVOP, DAO, SLC9A7P1, MIR1251, TRHDE-AS1, PTPRR, MIR135A2, MIR4303, TMEM263, CRY1, RIC8B, PAH, LINC00485, LTA4H, ASCL1, APAF1, LOC100505978, TCP11L2, CDK17, HCFC2, NFYB, NT5DC3,
MTERF2, LOC100507377, USP44, CCDC38, MIR3922, CKAP4, ALX1, TSPAN19, SLC6A15, MIR5700, CEP83-DT, RAB3IP, WDR88, TDG, UQCC6, MIR3652, HSP90B1, GLT8D2, GNPTAB, DRAM1, SYCP3, WASHC3, MKRN9P, SART3, FICD,
ISCU, CORO1C, SELPLG, TMEM119, LOC643770, TMPO-AS1, SNORA53, IKBIP, CLLU1, CLLU1-AS1, TVP23C-CDRT4, PLEKHG7, C12orf42, WASHC4, SLC41A2, ALDH1L2, GLIPR1L1, CAPS2, SPIC, ARL1, NTS, RASSF9, NUAK1, NR2C1, MIR618,
MIR617, MIR4699, MYF5, MYF6, SLC17A8, DEPDC4, SCYL2, NUP37, BBS10, IGF1, PMCH, SSH1, PARPBP, CEP83, TMPO, SLC25A3, LUM, KERA, EPYC, CCER1, TRHDE, MRPL42, SOCS2, SOCS2-AS1, FRS2,
RFX4, LOC100287944, UTP20, FEM1A, GLIPR1L2, GLIPR1, KRR1, LRRIQ1, RCBTB2, MYBPC1, ASCL4, PRDM4, PWP1, LOC728739, SNRPF, NTN4, KCNC2, MIR492, KRT19P2, NDUFA12, RLIG1, TMTC3, CEP290, ZC3H11D, GAS2L3,
MIR1252, VEZT, KITLG, OSBPL8, ACTR6, CCDC59, LOC728084, DCN, LINC00615, LGR5, NUDT4, ZDHHC17, CSRP2, LIN7A, PPP1R12A, BLTP3B, CHPT1, KCTD10, WSCD2, GOLGA2P5, MIR1827, PHLDA1, NAP1L1, OTOGL, WDPCP,
GALNT4, POC1B-GALNT4, DUSP6, BTG1, ZNF664-RFLNA, UBE2N, CT45A2, E2F7, ATP2B1-AS1, ATP2B1, ACSS3, NEDD1, PTPRQ, TTC41P, VHRT, MYL2, GIT2, UBE3B, MMAB, METTL25, CT45A3, STAB2, LOC643339, C12orf76, ANKRD13A,
IFT81, FAM216A, GPN3, VPS29, ATP2A2, RAD9B, ARPC3, TCTN1, ANAPC7, HVCN1, PPP1CC, MVK, FAM222A-AS1, FAM222A, TCHP, MIR4497, CMKLR1, PCDHA11, POC1B, EEA1, MYZAP, GCOM1, DHX37, MIR5188, UBC,
LINC00943, PPTC7, CCDC63, GLTP, TRPV4, FGD6, ACACB, LINC01619, POLR3B, AACS, LINC00939, LOC100128554, TMCC3, LINC00290, LINC00944, ZNF438, ABTB3, RFLNA, NAV3, LOC440117, ANO4, PCDHA10, PAWR, GALNT13, MIR3612,
PCDHA9, PCDHA8, PCDHA4, PCDHA3, PCDHA1, PCDHA6, PCDHA7, PCDHA2, PCDHA5, SCARB1, SLC5A8, GPM6A, LINC00507, MYO1H, TMTC2, SYT1, CRADD, NCOR2, NR1H4, PRDM15, PLXNC1, TPH2, LINC02393, CLEC18C, DDX19B,
NOB1, NQO1, MIR1538, MATCAP1, HSF4, FBXL8, EXOC3L1, NOL3, FBXL9P, ELMO3, MIR328, TMEM208, E2F4, FHOD1, SLC9A5, PLEKHG4, TPPP3, EDC4, NRN1L, SMG1P7, EXOSC6, LOC100506083, DDX19A, ST3GAL2, FCSK,
SNORD111, COG4, SNORD111B, SF3B3, VPS4A, COG8, PDF, NIP7, TMED6, NFAT5, TERF2, DPEP3, SLC12A4, CTRL, LCAT, PSMB10, NAE1, TERB1, DYNC1LI2, CA7, KCTD19, LRRC36, CIAO2B, CES4A, RRAD,
CDH16, PDP2, SLC38A7, C16orf86, ENKD1, THAP11, NUTF2, AGRP, HSD11B2, B3GNT9, TRADD, ZDHHC1, AARS1, GARIN6, CDH5, LINC00920, BEAN1, CYB5B, ESRP2, GOT2, NFATC3, DPEP2, PSKH1, PLA2G15, PHAF1,
CES3, CBFB, ACD, SNORA46, SNORA50A, PARD6A, RIPOR1, GFOD2, CENPT, ATP6V0D1, IL34, MIR140, MIR1972-1, MIR1972-2, GINS3, SETD6, NDRG4, CMTM3, CMTM2, CKLF-CMTM1, CMTM4, CMTM1, CKLF, TK2, CHTF8,
HAS3, SNTB2, CCL22, SLC7A6, DDX28, ARL2BP, PRSS54, TANC1, CARMIL2, RANBP10, TSNAXIP1, FAM90A1, MTSS2, MIR138-2, BRI3BP, CCDC102A, COQ9, DOK4, POLR2C, ADGRG5, ADGRG1, UTP4, CIAPIN1, CCL17, PSME3IP1,
RSPRY1, PPFIA2, SMPD3, SLC7A6OS, DUS2, USB1, ZNF319, MMP15, CFAP263, CSNK2A2, CFAP20, CTCF, ADGRG3, FAM86FP, APOOP5, CLEC18A, VAC14-AS1, MT1L, MT4, MT3, BBS2, MT1M, MT1JP, MT1DP, MT1A,
MT1E, MT2A, MT1H, MT1X, HERPUD1, MT1F, MT1G, MT1IP, SLC12A3, MT1B, ZNF705A, CES2, FAM66C, KATNB1, APOBEC3C, CACNA1C-AS4, CACNA1C-IT3, LINC00940, DCP1B, CX3CL1, CPNE2, TANGO6, ITFG2, NRIP2, FKBP4,
LOC283440, TULP3, CACNA1C-AS1, RHNO1, LOC100507424, KDM6A, AMFR, OGFOD1, NUDT21, CNOT1, DRC7, ZFP90, CETP, CDH11, DNAJA2, CAPNS2, MIR3935, GNAO1-AS1, GNAO1, LOC283856, LOC100507577, SIAH1, ABCC11, NLRC5, SPSB2,
C12orf57, ATN1, PTPN6, MIR141, MIR200C, SCARNA12, EMG1, PHB2, DSTNP2, RPL13P5, VAMP1, TAPBPL, CD27-AS1, CD27, FOXM1, GAPDH, IFFO1, MRPL51, NCAPD2, SCARNA10, ENO2, N4BP1, ZFP1, ZNRF1, LDHD,
WWP2, MLKL, PHACTR1, APOBEC3D, MIR3649, MARVELD3, ATXN1L, IST1, ZNF821, NUP93, PHLPP2, SNORA70D, RERGL, FBXL14, LRTM2, SNORD71, PDXDC2P-NPIPB14P, PRMT7, SLC6A2, LPCAT2, TAT
